regulation of auxin biosynthetic process
Arabidopsis thaliana, Gene Ontology annotations

Any process that modulates the frequency, rate or extent of the chemical reactions and pathways resulting in the formation of auxins, plant hormones that regulate aspects of plant growth.

Identifier: GO:0010600
Parent terms: is a regulation of hormone biosynthetic process; is a regulation of auxin metabolic process
Regulates: regulates auxin biosynthetic process
Child terms with annotated genes: positive regulation of auxin biosynthetic process (7); negative regulation of auxin biosynthetic process (1)
Aspect: biological process
Evidence codes: IDA direct assay; IGI genetic interaction; IMP mutant phenotype

Genes annotated directly (9):
- ADS1: involved in, IMP PMID:24391508
- AT3G23750 (Leucine-rich repeat protein kinase family protein): acts upstream of or within, IDA PMID:32015349; IGI with TAA1 PMID:32015349
- PIF4 (phytochrome interacting factor 4): acts upstream of or within, IDA PMID:22536829; IMP PMID:27827441
- ASB1 (anthranilate synthase beta subunit 1): involved in, IMP PMID:15980261; IMP PMID:18435826
- RVE1 (Homeodomain-like superfamily protein): acts upstream of or within, IMP PMID:19805390
- YUC8 (Flavin-binding monooxygenase family protein): acts upstream of or within, IMP PMID:27827441
- AT3G46110 (UPSTREAM OF FLC-like protein (DUF966)): involved in, IMP PMID:31207460
- PIL6 (phytochrome interacting factor 3-like 6): acts upstream of or within, IDA PMID:22536829
- ASA1 (anthranilate synthase alpha subunit 1): involved in, IMP PMID:15980261; IMP PMID:19435934

Further genes annotated to more specific terms (8):
ANT, AT1G80360, IDD14, IDD16, LEC2, MEE45, PLC2, SGR5
